Relations of Homo sapiens TMEM86B in MSigDB transcription factor motif sets, through Pathway Commons

TMEM86B has its expression controlled by GATA1; NF1; TBP.